Organism: Mus musculus
Source: Gene Ontology annotations
Aspect: molecular function
Evidence codes: IDA direct assay; IEA electronic annotation; ISO sequence orthology

Genes annotated directly (3):
- Ahsp: enables, IEA
- Hp (haptoglobin): enables, IEA; ISO
- Slc4a1 (solute carrier family 4 (anion exchanger), member 1): enables, IDA PMID:22452706

Genes annotated directly: enables, ISO (5):
Cubn, Hbb-b1, Hbb-b2, Hbb-bh2, Lrp2

Further genes annotated to more specific terms (2):
- Hbb-bh1
- Hbb-y

GO term: hemoglobin binding
Binding to hemoglobin, an oxygen carrying, conjugated protein containing four heme groups and globin.
Identifier: GO:0030492
Synonyms: haemoglobin binding
Parent terms: is a protein binding
Child terms with annotated genes: hemoglobin alpha binding (4); hemoglobin beta binding (2)
